# Sb 271046

Organism: Homo sapiens
Source: DSigDB
Evidence: Therapeutic Target Database

Inhibitor (8):
- DRD1 (dopamine receptor D1)
- DRD3 (dopamine receptor D3)
- DRD4 (dopamine receptor D4)
- HTR1A (5-hydroxytryptamine receptor 1A)
- HTR2A (5-hydroxytryptamine receptor 2A)
- HTR2C (5-hydroxytryptamine receptor 2C)
- HTR6 (5-hydroxytryptamine receptor 6)
- HTR7 (5-hydroxytryptamine receptor 7)
